GO term: negative regulation of smooth muscle cell differentiation
Species: Rattus norvegicus
Database: Gene Ontology annotations
Description: Any process that stops, prevents, or reduces the frequency, rate or extent of smooth muscle cell differentiation.
Identifier: GO:0051151
Synonyms: down regulation of smooth muscle cell differentiation; down-regulation of smooth muscle cell differentiation; downregulation of smooth muscle cell differentiation
Parent terms: is a negative regulation of muscle cell differentiation; is a regulation of smooth muscle cell differentiation
Regulates: negatively regulates smooth muscle cell differentiation
Child terms with annotated genes: negative regulation of vascular associated smooth muscle cell differentiation (13); negative regulation of ureter smooth muscle cell differentiation (1); negative regulation of kidney smooth muscle cell differentiation (1)
Aspect: biological process
Evidence codes: IBA biological aspect of ancestor; IDA direct assay; IEA electronic annotation; ISO sequence orthology; ISS sequence or structural similarity

Genes annotated directly (10):
- Med28 (mediator complex subunit 28): acts upstream of or within, ISO
- Foxo4 (forkhead box O4): involved in, IEA; ISO
- Rcan1 (regulator of calcineurin 1): involved in, IDA PMID:15148306
- Ereg (epiregulin): involved in, ISS; IEA; ISO
- Ankrd17 (ankyrin repeat domain 17): acts upstream of or within, ISO
- Prdm6 (PR/SET domain 6): acts upstream of or within, ISO
- Rbpms2 (RNA binding protein, mRNA processing factor 2): involved in, IBA; IEA; ISO
- Hey2 (hes-related family bHLH transcription factor with YRPW motif 2): involved in, IEA; ISO
- Hey1 (hes-related family bHLH transcription factor with YRPW motif 1): involved in, ISO
- Mecp2 (methyl CpG binding protein 2): involved in, ISO

Further genes annotated to more specific terms (13):
Dnmt1 Fgf9 Mir100 Mir15b Mir21 Mir221 Mir26a1 Nfatc1 Nfatc2 Nfatc3 Pdcd4 Pdgfb Shh
